Increased size of penis
Homo sapiens, Enrichr library DisGeNET

Set type: genes associated with a disease
Resource: https://www.disgenet.org

Genes (9):
KCNH1 ESCO2 AIP CYP11B1 INSR GPR101 LHCGR FGFR1 PTEN
